GO term: positive regulation of oligodendrocyte differentiation
Species: Macaca mulatta
Database: Gene Ontology annotations
Description: Any process that activates or increases the frequency, rate or extent of oligodendrocyte differentiation.
Identifier: GO:0048714
Synonyms: up regulation of oligodendrocyte differentiation; up-regulation of oligodendrocyte differentiation; upregulation of oligodendrocyte differentiation
Parent terms: is a positive regulation of glial cell differentiation; is a regulation of oligodendrocyte differentiation
Regulates: positively regulates oligodendrocyte differentiation
Aspect: biological process
Evidence codes: IBA biological aspect of ancestor; IEA electronic annotation

Genes annotated directly (1):
- TNFRSF1B (TNF receptor superfamily member 1B): involved in, IBA

Genes annotated directly: involved in, IEA (5):
- PTN (pleiotrophin)
- TENM4 (teneurin transmembrane protein 4)
- MDK (midkine)
- ZNF365 (zinc finger protein 365)
- QKI (QKI, KH domain containing RNA binding)
